Organism: Homo sapiens
Source: DGIdb

Targets (11):
- CYP2D6 (cytochrome P450 family 2 subfamily D member 6 (gene/pseudogene)): DTC
- CYP1A2 (cytochrome P450 family 1 subfamily A member 2): DTC
- CYP2C9 (cytochrome P450 family 2 subfamily C member 9): DTC
- ABCC3 (ATP binding cassette subfamily C member 3): DTC
- CYP3A4 (cytochrome P450 family 3 subfamily A member 4): DTC
- CYP2C19 (cytochrome P450 family 2 subfamily C member 19): DTC
- CYB5R3 (cytochrome b5 reductase 3): PharmGKB
- ABCC2 (ATP binding cassette subfamily C member 2): DTC, PharmGKB
- CXCL8 (C-X-C motif chemokine ligand 8): NCI
- G6PD (glucose-6-phosphate dehydrogenase): FDA, PharmGKB
- ABCC4 (ATP binding cassette subfamily C member 4 (PEL blood group)): DTC

Compound: CEFTRIAXONE
